Organism: Danio rerio
Source: ZFIN single-gene phenotypes, by affected structure or process
Aspect: biological process

Genes whose perturbation gives this phenotype (1):
- myo7aa (myosin VIIAa): (disrupted) myo7aa<tc320b/tc320b> ZDB-PUB-201229-31

Phenotype: response to electrical stimulus
Any process that results in a change in state or activity of a cell or an organism (in terms of movement, secretion, enzyme production, gene expression, etc.) as a result of an electrical stimulus.
Identifier: GO:0051602
Parent terms: is a response to abiotic stimulus
